Organism: Caenorhabditis elegans
Source: WormBase anatomy annotations

Genes expressed here (6):
- nlp-14 (Neuropeptide-Like Protein): WBPaper00042229
- pdf-1 (Pigment dispersing factor homolog pdf-1): uncertain, WBPaper00041718
- pag-3 (Zinc finger protein GFI1 homolog pag-3): WBPaper00005229
- cho-1 (High-affinity choline transporter 1): WBPaper00049020
- unc-17 (Vesicular acetylcholine transporter unc-17): WBPaper00049020
- egl-5 (Homeobox protein egl-5): WBPaper00003426

Structure: PVX
Neuron class of one male-specific interneuron, postsynaptic in ring and ventral cord.
Identifier: WBbt:0004063
Parent terms: is a interneuron; is a male-specific; is a nerve ring neuron
